Organism: Homo sapiens
Source: TFLink, small-scale evidence

Targets (17):
- IRF7 (interferon regulatory factor 7): inferred by curator [FANTOM4_via_DoRothEA, TRRUST]; PMID 29087512, 20483755, 15664995, 20211142
- TNPO1 (transportin 1): inferred by curator [TRRUST]; PMID 29087512, 20483755
- SP100 (SP100 nuclear body protein): inferred by curator [FANTOM4_via_DoRothEA]; PMID 8810287, 20211142
- MAVS (mitochondrial antiviral signaling protein): inferred by curator [TRRUST]; PMID 18207245, 29087512
- CXCL10 (C-X-C motif chemokine ligand 10): inferred by curator [KEGG_via_DoRothEA, TRRUST]; PMID 27899662, 29087512, 24257594, 18691624
- CCL5 (C-C motif chemokine ligand 5): inferred by curator [TRRUST]; PMID 29087512, 10385645, 20483755
- CCL2 (C-C motif chemokine ligand 2): inferred by curator [TRRUST]; PMID 29087512, 20483755
- SOCS2 (suppressor of cytokine signaling 2): inferred by curator [TRRUST]; PMID 29087512, 22291912
- IFNB1 (interferon beta 1): inferred by curator [KEGG_via_DoRothEA, TRRUST]; PMID 15955070, 23096996, 27899662, 20048166, 16125763, 10848607 and 7 more
- IRF5 (interferon regulatory factor 5): inferred by curator [TRRUST]; PMID 29087512, 20483755
- ABCC2 (ATP binding cassette subfamily C member 2): inferred by curator [TRRUST]; PMID 15185298, 29087512
- IFNL1 (interferon lambda 1): inferred by curator [TRRUST]; PMID 17785777, 29087512
- IFNA1 (interferon alpha 1): inferred by curator [TRRUST]; PMID 15331713, 12242290, 29087512
- PURA (purine rich element binding protein A): inferred by curator [TFactS_via_DoRothea, TRRUST]; PMID 22761861, 29087512, 21062477
- IFNA1;IFNA13: inferred by curator [TRRUST]; PMID 12242290, 29087512
- TLR3 (toll like receptor 3): inferred by curator [TRRUST]; PMID 29087512, 22208359
- TLR4 (toll like receptor 4): inferred by curator [TRRUST]; PMID 29087512, 22208359

Transcription factor: IRF3 (interferon regulatory factor 3)
